Organism: Mus musculus
Source: Gene Ontology annotations
Aspect: biological process
Evidence codes: IEA electronic annotation; ISO sequence orthology; ISS sequence or structural similarity

Genes annotated directly (6):
- Adar (adenosine deaminase, RNA-specific): acts upstream of or within, ISO PMID:23622242
- Clp1 (CLP1, cleavage and polyadenylation factor I subunit): involved in, ISS; IEA; ISO
- Dhx9 (DExH-box helicase 9): involved in, ISS; ISO
- Dicer1 (dicer 1, ribonuclease type III): involved in, ISO
- Tsn (translin): involved in, ISS; IEA; ISO
- Tsnax (translin-associated factor X): involved in, ISS; IEA; ISO

Genes annotated directly: involved in, IEA; ISO (6):
- Ago1
- Ago3
- Ago2
- Ago4
- Tarbp2
- Prkra (protein kinase, interferon inducible double stranded RNA dependent activator)

GO term: RISC complex assembly
The process in which a single-stranded small RNA is incorporated within the RNA-initiated silencing complex (RISC). The assembly includes the maturation of the small RNA, the stabilization of the complex by accessory proteins of the RISC complex, duplex separation and the release of the second strand, forming a base-pairing complement complex that mediates gene silencing by small RNA.
Identifier: GO:0070922
Parent terms: is a protein-RNA complex assembly; part of regulatory ncRNA-mediated gene silencing
